Organism: Macaca mulatta
Source: Gene Ontology annotations
Aspect: biological process
Evidence codes: IBA biological aspect of ancestor; IEA electronic annotation; ISS sequence or structural similarity

Genes annotated directly (5):
- SHANK3 (SH3 and multiple ankyrin repeat domains 3): involved in, IEA
- NLGN2 (neuroligin 2): involved in, IEA
- CCR2 (C-C motif chemokine receptor 2): involved in, IEA; ISS
- CCL2 (C-C motif chemokine ligand 2): involved in, ISS
- RELN (reelin): involved in, IEA

Genes annotated directly: involved in, IBA (7):
CACNG3, CACNG7, CACNG4, CACNG2, CACNG8, CACNG5, NPS

GO term: positive regulation of synaptic transmission, glutamatergic
Any process that activates, maintains or increases the frequency, rate or extent of glutamatergic synaptic transmission, the process of communication from a neuron to another neuron across a synapse using the neurotransmitter glutamate.
Identifier: GO:0051968
Synonyms: up regulation of synaptic transmission, glutamatergic; up-regulation of synaptic transmission, glutamatergic; upregulation of synaptic transmission, glutamatergic
Parent terms: is a positive regulation of synaptic transmission; is a regulation of synaptic transmission, glutamatergic
Regulates: positively regulates synaptic transmission, glutamatergic
